hmg
Homo sapiens, Harmonizome dataset GeneRIF Biological Term Annotations

Set type: biological term
Association: gene-biological term associations from literature-supported statements describing functions of genes
Measurement: association by literature curation

Genes (24):
- TAF1 (TATA-box binding protein associated factor 1)
- INSIG1 (insulin induced gene 1)
- IGF1 (insulin like growth factor 1)
- MSH2 (mutS homolog 2)
- CD8A (CD8 subunit alpha)
- RPS7 (ribosomal protein S7)
- RPL13A (ribosomal protein L13a)
- IL6 (interleukin 6)
- UBTF (upstream binding transcription factor)
- TFAM (transcription factor A, mitochondrial)
- SP100 (SP100 nuclear body protein)
- HMGCR (3-hydroxy-3-methylglutaryl-CoA reductase)
- HMGB2 (high mobility group box 2)
- IGF2 (insulin like growth factor 2)
- MSH6 (mutS homolog 6)
- SOX4 (SRY-box transcription factor 4)
- MKI67 (marker of proliferation Ki-67)
- HMGB1 (high mobility group box 1)
- TP53 (tumor protein p53)
- SRY (sex determining region Y)
- TOX (thymocyte selection associated high mobility group box)
- DEK (DEK proto-oncogene)
- VCP (valosin containing protein)
- SOX2 (SRY-box transcription factor 2)
